HACE1 (Homo sapiens): relations recorded in MSigDB transcription factor motif sets

HACE1 has its expression controlled by OR5I1; STAT5A; STAT5B.